Organism: Dictyostelium discoideum
Source: Gene Ontology annotations
Aspect: biological process
Evidence codes: IBA biological aspect of ancestor

Genes annotated directly: involved in, IBA (13):
atp9b DDB_G0267752 DDB_G0269380 DDB_G0275535 DDB_G0275871 DDB_G0276375 DDB_G0276541 DDB_G0276567 DDB_G0281401 DDB_G0282959 DDB_G0286891 DDB_G0293284 DDB_G0293626

Further genes annotated to more specific terms (3):
DDB_G0289915, vmp1, atg9

GO term: phospholipid translocation
The movement of a phospholipid molecule from one leaflet of a membrane bilayer to the opposite leaflet.
Identifier: GO:0045332
Parent terms: is a phospholipid transport; is a lipid translocation
Child terms with annotated genes: plasma membrane phospholipid scrambling (5)
